Cargo Concentration In ER R-HSA-5694530
Homo sapiens, Enrichr library Reactome 2022

Set type: genes taking part in a curated pathway
Resource: https://reactome.org/download-data

Genes (32):
AREG, CD59, CFAP73, CNIH1, CNIH2, CNIH3, COL7A1, CTSC, CTSZ, F5, F8, FOLR2, GOSR2, GRIA1, LMAN1, LMAN1L, LMAN2, LMAN2L, MCFD2, MIA3, PREB, SAR1B, SEC22B, SEC23A, SEC24A,
SEC24B, SEC24C, SEC24D, SERPINA1, STX5, TGFA, TMED2
